Organism: Schizosaccharomyces pombe
Source: PomBase single-locus phenotype annotations

Genes whose perturbation gives this phenotype (16):
- hmt2 (sulfide-quinone oxidoreductase): hmt2delta (deletion, cell growth assay) PMID:27005325
- sod2 (manganese superoxide dismutase): sod2delta (deletion, cell growth assay) PMID:11350071; sod2delta (deletion, cell growth assay) PMID:21295010; sod2delta (deletion, cell growth assay) PMID:27005325; 1 more
- gpa2 (heterotrimeric G protein alpha-2 subunit Gpa2): gpa2-R176H (amino_acid_mutation, Not assayed or wild type, cell growth assay) PMID:19266076
- pnk1 (DNA kinase/phosphatase Pnk1): pnk1delta (deletion, Flow cytometry data) PMID:19197239
- sod1 (superoxide dismutase Sod1): sod1delta (deletion, cell growth assay) PMID:12073089; sod1delta (deletion, cell growth assay) PMID:27005325; sod1delta (deletion, cell growth assay) PMID:17986764; 1 more
- gsa1 (glutathione synthetase large and small subunit Gsa1): gsa1delta (deletion, cell growth assay) PMID:27005325
- gcs1 (glutamate-cysteine ligase Gcs1): gcs1delta (deletion, cell growth assay) PMID:27005325; gcs1delta (deletion, cell growth assay) PMID:17986764; gcs1delta (deletion, cell growth assay) PMID:16428309
- sty1 (mitogen-activated protein kinase Sty1): sty1delta (deletion, cell growth assay) PMID:27005325
- coq8 (protein kinase COQ8): coq8delta (deletion, cell growth assay) PMID:21818608
- ctt1 (catalase A): ctt1delta (deletion, cell growth assay) PMID:27005325; ctt1delta (deletion, cell growth assay) PMID:16428309
- pap1 (DNA-binding transcription factor, oxidative stress-responsive Pap1/Caf3): pap1delta (deletion, cell growth assay) PMID:24118096; pap1delta (deletion, cell growth assay) PMID:16428309
- trx1 (thioredoxin Trx1): trx1delta (deletion, cell growth assay) PMID:27005325; trx1delta (deletion, cell growth assay) PMID:18758731
- tdp1 (tyrosyl-DNA phosphodiesterase 1): tdp1delta (deletion, Flow cytometry data) PMID:19197239
- rpb9 (DNA-directed RNA polymerase II core subunit Rpb9): rpb9-75-113 (partial_amino_acid_deletion, Not assayed or wild type, cell growth assay) PMID:33775921; rpb9-1-32 (partial_amino_acid_deletion, Not assayed or wild type, cell growth assay) PMID:33775921; rpb9delta (deletion, cell growth assay) PMID:33775921; 1 more
- phx1 (DNA-binding transcription factor, stationary phase-specific Phx1): phx1delta (deletion, cell growth assay) PMID:22646093
- prr1 (stress-responsive DNA-binding transcription factor Prr1): prr1::ura4 (disruption, Not assayed or wild type, cell growth assay) PMID:16428309

Phenotype: sensitive to menadione
A phenotype observed in the vegetative growth phase of the life cycle in which cells show increased sensitivity to menadione. Cells stop growing (and may die) at a concentration of menadione that allows wild type cells to grow.
Identifier: FYPO:0000108
Synonyms: hypersensitive to menadione; sensitive to menadione during vegetative growth
Parent terms: is a increased sensitivity to chemical during vegetative growth
